Compound: PD227926
Species: Homo sapiens
Database: Probes & Drugs

Targets (12):
- FBXO3 (F-box protein 3): biochemical pActivity 6.0
- TGR: biochemical pActivity 4.35
- ALOX15 (arachidonate 15-lipoxygenase): biochemical pActivity 5.2
- POLB (DNA polymerase beta): biochemical pActivity 4.7
- HSD17B10 (hydroxysteroid 17-beta dehydrogenase 10): biochemical pActivity 5.15
- ALDH1A1 (aldehyde dehydrogenase 1 family member A1): biochemical pActivity 5.5
- FTL (ferritin light chain): biochemical pActivity 4.45
- MAPT (microtubule associated protein tau): biochemical pActivity 4.53
- FFP: biochemical pActivity 5.55
- AMPC: biochemical pActivity 6.2
- KDM4E (lysine demethylase 4E): biochemical pActivity 4.45
- HPGD (15-hydroxyprostaglandin dehydrogenase): biochemical pActivity 4.55
